microRNA set: hypotaurine dehydrogenase activity (GO:0047822)
Species: Homo sapiens
Database: miEAA, GO Annotations indirect mature

microRNAs (2):
hsa-miR-26b-5p hsa-miR-320a-3p
